cefapirin
Homo sapiens, DrugCentral

Targets (20):
- DRD2 (dopamine receptor D2): pIC50 4.66; gpcr
- ADRA2C (adrenoceptor alpha 2C): pIC50 4.68; gpcr
- MMP1 (matrix metallopeptidase 1): pIC50 4.43; enzyme
- HTR2B (5-hydroxytryptamine receptor 2B): pIC50 4.82; gpcr
- OPRD1 (opioid receptor delta 1): pIC50 5.06; gpcr
- DRD3 (dopamine receptor D3): pIC50 4.59; gpcr
- CNR1 (cannabinoid receptor 1): pIC50 4.07; gpcr
- TACR1 (tachykinin receptor 1): pIC50 4.89; gpcr
- SSTR4 (somatostatin receptor 4): pIC50 5.17; gpcr
- CYP3A4 (cytochrome P450 family 3 subfamily A member 4): pIC50 5.31; enzyme
- OPRK1 (opioid receptor kappa 1): pIC50 5.29; gpcr
- SIGMAR1 (sigma receptor chaperone 1): pIC50 6.21; membrane receptor
- NISCH (nischarin): pIC50 4.85; membrane receptor
- OPRM1 (opioid receptor mu 1): pIC50 5.34; gpcr
- DRD4 (dopamine receptor D4): pIC50 5.01; gpcr
- HTR1A (5-hydroxytryptamine receptor 1A): pIC50 5.48; gpcr
- CYP2D6 (cytochrome P450 family 2 subfamily D member 6 (gene/pseudogene)): pIC50 4.84; enzyme
- CYP3A5 (cytochrome P450 family 3 subfamily A member 5): pIC50 5.11; enzyme
- HRH2 (histamine receptor H2): pIC50 5.24; gpcr
- TACR2 (tachykinin receptor 2): pIC50 4.85; gpcr
